CA13 (Homo sapiens): relations recorded in curated interaction databases

CA13 interacts with BROX (BioGRID) [PMID 35831314]; CRACR2B (IntAct/BioGRID) [PMID 32296183]; CRTC3 (IntAct/BioGRID) [PMID 32296183]; DDX39A (BioGRID) [PMID 32393512]; GSTO1 (BioGRID) [PMID 35831314]; PRKN (BioGRID) [PMID 35509820].